Relations of Homo sapiens MAP7D1 in curated interaction databases, through Pathway Commons

MAP7D1 interacts with APEX1 (BioGRID) [PMID 28986522]; APOA1 (IntAct/BioGRID/HPRD) [PMID 16169070]; APP (IntAct/BioGRID) [PMID 28514442, 33961781]; ATN1 (IntAct/BioGRID/HPRD) [PMID 16713569]; B2M (IntAct) [PMID 28169297]; BAP1 (BioGRID) [PMID 35446349]; BMI1 (IntAct) [PMID 34316702]; BRD1 (BioGRID) [PMID 31753913]; BRD7 (BioGRID) [PMID 30940648]; BRD8 (BioGRID) [PMID 31753913]; BRPF3 (BioGRID) [PMID 31753913]; BSND (BioGRID) [PMID 33961781]; CAMSAP2 (BioGRID) [PMID 34079125]; CANX (IntAct/BioGRID) [PMID 29568061]; CASP8 (IntAct) [PMID 34591642]; CBX6 (BioGRID) [PMID 33961781]; CCDC47 (IntAct/BioGRID) [PMID 30021884]; CCNF (BioGRID) [PMID 36114006]; CDC14A (BioGRID) [PMID 28675297]; CEP162 (IntAct/BioGRID) [PMID 26638075]; CEP170 (IntAct/BioGRID) [PMID 26638075]; CEP63 (IntAct) [PMID 35709258]; CFTR (IntAct) [PMID 31324722]; CGAS (BioGRID) [PMID 30471916]; CHMP4B (BioGRID) [PMID 31586073].
MAP7D1 interacts with CIAO2A (BioGRID) [PMID 33961781]; CIC (BioGRID) [PMID 29844126]; CKAP2 (BioGRID) [PMID 35271311]; CLEC11A (BioGRID) [PMID 33961781]; CLEC16A (BioGRID) [PMID 36538041]; CLIP1 (BioGRID) [PMID 34079125]; CLIP4 (IntAct/BioGRID) [PMID 23414517]; COPS6 (IntAct/BioGRID/HPRD) [PMID 16169070]; CTBP1 (IntAct) [PMID 31041561]; CTDSP2 (IntAct/BioGRID) [PMID 26186194, 28514442, 33961781]; DBNL (BioGRID) [PMID 33961781]; DCTN1 (IntAct/BioGRID) [PMID 26638075, 34079125]; DDR2 (IntAct/BioGRID) [PMID 35384245]; DKK3 (IntAct/BioGRID) [PMID 28514442, 33961781]; DNMBP (IntAct/BioGRID) [PMID 32203420]; DRC3 (BioGRID) [PMID 33961781]; DYRK2 (IntAct) [PMID 32707033]; EFTUD2 (BioGRID) [PMID 28515276]; EIF2B5 (BioGRID) [PMID 33961781]; EPPIN-WFDC6 (BioGRID) [PMID 33961781]; ESR1 (IntAct/BioGRID) [PMID 31527615]; FBXL5 (IntAct/BioGRID) [PMID 28514442, 33961781]; FBXW7 (BioGRID) [PMID 25720964]; FHIP2B (IntAct) [PMID 34882091]; FIBIN (BioGRID) [PMID 33961781].
MAP7D1 interacts with FOXL1 (IntAct/BioGRID) [PMID 25609649]; FSD2 (BioGRID) [PMID 33961781]; FTL (BioGRID) [PMID 33961781]; FZR1 (BioGRID) [PMID 33306668]; GPRASP1 (BioGRID/HPRD) [PMID 16169070]; H1-4 (BioGRID) [PMID 33961781]; H3C1 (IntAct/BioGRID) [PMID 29568061]; H3C10 (IntAct/BioGRID) [PMID 29568061]; H3C11 (IntAct/BioGRID) [PMID 29568061]; H3C12 (IntAct/BioGRID) [PMID 29568061]; H3C2 (IntAct/BioGRID) [PMID 29568061]; H3C3 (IntAct/BioGRID) [PMID 29568061]; H3C4 (IntAct/BioGRID) [PMID 29568061]; H3C6 (IntAct/BioGRID) [PMID 29568061]; H3C7 (IntAct/BioGRID) [PMID 29568061]; H3C8 (IntAct/BioGRID) [PMID 29568061]; H4C1 (BioGRID) [PMID 30804502]; H4C11 (BioGRID) [PMID 30804502]; H4C12 (BioGRID) [PMID 30804502]; H4C13 (BioGRID) [PMID 30804502]; H4C14 (BioGRID) [PMID 30804502]; H4C15 (BioGRID) [PMID 30804502]; H4C16 (BioGRID) [PMID 30804502]; H4C2 (BioGRID) [PMID 30804502]; H4C3 (BioGRID) [PMID 30804502].
MAP7D1 interacts with H4C4 (BioGRID) [PMID 30804502]; H4C5 (BioGRID) [PMID 30804502]; H4C6 (BioGRID) [PMID 30804502]; H4C8 (BioGRID) [PMID 30804502]; H4C9 (BioGRID) [PMID 30804502]; HDAC1 (BioGRID) [PMID 34709266]; HDLBP (BioGRID) [PMID 36244648]; HECW2 (BioGRID) [PMID 24163370]; IFI16 (BioGRID) [PMID 31665637]; INO80B (BioGRID) [PMID 28561026]; JUN (IntAct) [PMID 25609649]; KCNE3 (BioGRID) [PMID 33961781]; KDM1A (BioGRID) [PMID 34709266]; KIAA0753 (IntAct/BioGRID) [PMID 26638075]; KIF14 (BioGRID) [PMID 31586073]; KIF2A (BioGRID) [PMID 34079125]; KLF15 (IntAct/BioGRID) [PMID 35140242]; KLF16 (IntAct/BioGRID) [PMID 35140242]; KLF8 (IntAct/BioGRID) [PMID 35140242]; LCA5 (IntAct/BioGRID) [PMID 26638075]; LDHD (IntAct/BioGRID) [PMID 26496610]; LIN28A (IntAct) [PMID 34816099]; LTBR (IntAct/BioGRID) [PMID 26186194, 28514442, 33961781]; MAGEB2 (BioGRID) [PMID 33961781]; MAP1LC3A (IntAct) [PMID 20562859].
MAP7D1 interacts with MAP4 (BioGRID) [PMID 35271311]; MAPK6 (IntAct) [PMID 29426014]; MAPRE1 (BioGRID) [PMID 34079125]; MAPRE3 (BioGRID) [PMID 34079125]; MAPT (IntAct/BioGRID) [PMID 26269332, 35063084]; MECOM (BioGRID) [PMID 30462309]; MKI67 (IntAct/BioGRID) [PMID 26949251]; MRPL12 (BioGRID) [PMID 33961781]; MYC (IntAct/BioGRID) [PMID 17353931, 21150319, 29467282]; MYCN (BioGRID) [PMID 35013218]; NEURL4 (IntAct/BioGRID) [PMID 22261722, 29426014]; NPAS1 (BioGRID) [PMID 33961781]; NTRK1 (BioGRID) [PMID 25921289]; OBSL1 (BioGRID) [PMID 31343991]; OGT (BioGRID) [PMID 32994395]; P4HA2 (IntAct/BioGRID) [PMID 28514442, 33961781]; PHF21A (BioGRID) [PMID 34709266]; PLEKHA4 (BioGRID) [PMID 31091453]; PNMA2 (BioGRID) [PMID 33961781]; POC1A (IntAct/BioGRID) [PMID 26638075]; POU5F1 (BioGRID) [PMID 26687479]; PPL (BioGRID) [PMID 33961781]; PPP1CC (BioGRID) [PMID 30344098]; PPP1R15A (IntAct) [PMID 29109149]; PRKRA (BioGRID) [PMID 33961781].
MAP7D1 interacts with PSPC1 (BioGRID) [PMID 35271311]; PURG (BioGRID) [PMID 33961781]; RACK1 (BioGRID) [PMID 35271311]; RAF1 (BioGRID) [PMID 36244648]; RBM39 (BioGRID) [PMID 28302793]; RBM48 (IntAct/BioGRID/HPRD) [PMID 16169070]; RBM4B (BioGRID) [PMID 33961781]; RC3H2 (BioGRID) [PMID 30209976]; RCOR1 (BioGRID) [PMID 34709266]; RECQL4 (BioGRID) [PMID 29229926]; RPL10A (BioGRID) [PMID 33961781]; RPL13 (BioGRID) [PMID 33961781]; RPL19 (BioGRID) [PMID 33961781]; RPL3 (BioGRID) [PMID 33961781]; RPL36AL (BioGRID) [PMID 33961781]; RPLP0 (BioGRID) [PMID 33961781]; RPS10 (BioGRID) [PMID 33961781]; RPS16 (BioGRID) [PMID 35271311]; RPS6 (IntAct/BioGRID) [PMID 29568061]; RPS6KL1 (IntAct/BioGRID) [PMID 32707033]; RYBP (IntAct) [PMID 34316702]; SENP3 (BioGRID) [PMID 33961781]; SERBP1 (BioGRID) [PMID 28695742]; SFN (IntAct/BioGRID) [PMID 36931259]; SKAP1 (IntAct/BioGRID) [PMID 28514442].
MAP7D1 interacts with SNAI1 (BioGRID) [PMID 29331416]; SNRNP70 (BioGRID) [PMID 29802200]; SNRPB2 (IntAct/BioGRID) [PMID 30021884]; SOHLH1 (BioGRID) [PMID 33961781]; SPC24 (BioGRID) [PMID 33961781]; SPICE1 (IntAct/BioGRID) [PMID 26638075]; SRPK2 (BioGRID) [PMID 26167880]; STAT1 (BioGRID) [PMID 32123171]; STAU1 (BioGRID) [PMID 36232890]; SURF6 (BioGRID) [PMID 33961781]; SYK (IntAct/BioGRID) [PMID 32707033]; TBC1D32 (BioGRID) [PMID 32060556]; TBX5 (BioGRID) [PMID 35182466]; TCF7L2 (IntAct/BioGRID) [PMID 30833792]; TNFRSF19 (IntAct/BioGRID) [PMID 28514442]; TRIM36 (BioGRID) [PMID 34079125]; TRIM66 (BioGRID) [PMID 31753913]; TRIM67 (BioGRID) [PMID 36215168]; TUBA1A (IntAct) [PMID 27291054]; TUBA1C (IntAct/BioGRID) [PMID 26496610]; TUBA4A (BioGRID) [PMID 34079125]; TUBB3 (IntAct) [PMID 27291054]; TUBB4B (IntAct/BioGRID) [PMID 20360068, 35271311]; UBC (BioGRID) [PMID 27182664]; UBE2O (BioGRID) [PMID 34921745].
MAP7D1 interacts with UBE3A (IntAct) [PMID 29426014]; USP20 (IntAct/BioGRID) [PMID 19615732]; VOPP1 (IntAct) [PMID 16169070]; WDR5 (BioGRID) [PMID 33022573]; WFDC6 (BioGRID) [PMID 33961781]; WWP2 (BioGRID) [PMID 31048545]; YBX1 (IntAct) [PMID 25497084]; YWHAB (IntAct/BioGRID) [PMID 35271311, 36931259]; YWHAE (IntAct/BioGRID) [PMID 35271311, 36931259]; YWHAG (IntAct/BioGRID) [PMID 28514442, 33961781, 35271311, 36931259]; YWHAH (IntAct/BioGRID) [PMID 35271311, 36931259]; YWHAQ (IntAct/BioGRID) [PMID 36931259]; YWHAZ (IntAct/BioGRID) [PMID 35271311, 36931259]; ZNRD2 (IntAct/BioGRID) [PMID 28514442, 33961781]; ZRANB1 (BioGRID) [PMID 35944360].